GO term: protein deglycosylation
Species: Drosophila melanogaster
Database: Gene Ontology annotations
Description: The removal of sugar residues from a glycosylated protein.
Identifier: GO:0006517
Synonyms: glycoprotein deglycosylation
Parent terms: is a glycoprotein metabolic process; is a protein modification process
Child terms with annotated genes: protein demannosylation (2)
Aspect: biological process
Evidence codes: IDA direct assay; ISS sequence or structural similarity

Genes annotated directly (1):
- CG1827 (uncharacterized protein): involved in, ISS

Shown not to apply (1):
- dj-1beta (dj-1beta): involved in, IDA PMID:27903648

Further genes annotated to more specific terms (2):
Edem1, Edem2
